Organism: Mus musculus
Source: MSigDB 2026.2.Mm, Mammalian Phenotype Ontology

Members (8):
- Sod2 (superoxide dismutase 2, mitochondrial)
- Nt5e (5' nucleotidase, ecto)
- Abcc6 (ATP-binding cassette, sub-family C member 6)
- Casr (calcium-sensing receptor)
- Enpp1 (ectonucleotide pyrophosphatase/phosphodiesterase 1)
- Fshr (follicle stimulating hormone receptor)
- Galnt3 (polypeptide N-acetylgalactosaminyltransferase 3)
- Kl (klotho)

Gene list: MP_CALCINOSIS
pathologic deposition of calcium salts in tissues
Exact source: MP:0003195
